HP_ANTERIOR_CHAMBER_SYNECHIAE
Homo sapiens, MSigDB 2026.2.Hs, Human Phenotype Ontology

Anterior chamber synechiae

Exact source: HP:0007833

Members (39):
ZEB1 RPE65 ANKRD55 B3GLCT CABP4 NOTCH3 KCNJ13 GRHL2 CD247 ASPH MIR204 FOXE3 STAT4 LARGE1 PTPN2 VSX1 IL2RA NDP FAS OTX2 ALMS1 LCA5 ATOH7 PRPH2 COL8A2
CYP1B1 PTPN22 PITX2 FOXC1 LRAT PAX6 PXDN HLA-DRB1 SPATA7 ADAMTS17 IL2RB OVOL2 COL18A1 HMX1
